Disease: campomelic dysplasia
Species: Xenopus laevis
Database: Alliance of Genome Resources disease annotations
Description: An osteochondrodysplasia that has material basis in heterozygous mutation in the SOX9 gene on chromosome 17q24 and that is characterized by congenital shortness and bowing of long tubular bones, especially in the lower extremities, as well as by hypoplastic scapulae, narrow iliac wings, and nonmineralized thoracic pedicles.
Identifier: DOID:0050463
Synonyms: campomelic dwarfism; campomelic dysplasias; campomelic syndrome; campomelic syndromes; camptomelic dysplasia; CMD1
Parent terms: is a autosomal dominant disease; is a osteochondrodysplasia; is a Musculoskeletal Abnormalities
Evidence codes: IEA electronic annotation

Associated genes (2):
- sox9.L (SRY-box 9 L homeolog): implicated via orthology, IEA based on SOX9 (Hsa)
- sox9.S (SRY-box 9 S homeolog): implicated via orthology, IEA based on SOX9 (Hsa)
